Organism: Homo sapiens
Source: PTMsigDB
Category: NetPath pathway sites

Proteins with sites that go up (8):
- AKT1S1 (AKT1 substrate 1): T246 up
- CREB1 (cAMP responsive element binding protein 1): S133 up
- EIF4EBP1 (eukaryotic translation initiation factor 4E binding protein 1): S65 up; T37 up; T46 up
- MTOR (mechanistic target of rapamycin kinase): S2448 up
- PPP1R1B (protein phosphatase 1 regulatory inhibitor subunit 1B): T34 up
- PTK2 (protein tyrosine kinase 2): Y397 up; Y407 up; Y576 up
- STAT3 (signal transducer and activator of transcription 3): S727 up; Y705 up
- VASP (vasodilator stimulated phosphoprotein): S157 up

Signature: TSH PATHWAY
